Organism: Homo sapiens
Source: ChEA3 tissue library, all tissues
Content: genes co-expressed with the factor in samples of this tissue

Co-expressed genes (300):
CCT7P1, PPIAP7, PHB1P5, ALDH7A1P1, ZNF385B, RP11-173G21.1, RAP2B, DLK1, CTD-2528L19.4, TAS2R40, ZIC4, RPL18AP2, ANKFN1, ANKRD36C, ARL13A, HPSE2, AC007919.19, CLCP1, OR2A4, EFNA1, IL17RD, FGF8, RP11-211A18.1, RP11-568G11.4, GRPR,
NCOA7, RAPGEF6, RP11-613G13.1, RP11-872D17.8, NIPSNAP1, TAS2R50, C19orf84, SUMO2P14, AC159540.14, AK4, SLC2A1, MTMR6, RP11-707M1.1, RP3-468K18.6, RP11-161H23.8, TMEM150A, TNKS, RP11-214J9.1, RP1-37E16.12, RP11-520B13.8, PIGFP1, GOLGA6A, ZNF602P, RP11-54I5.1, PCDHA8,
RP3-497J21.1, TRBV26OR9-2, PRICKLE1, TPGS2, FAM227A, HDAC3, FAM86MP, RP11-269G24.8, MEGF11, EXD2, AGO1, ST6GALNAC5, MAPK6P3, TEX26, KRT8P33, HMGB1P7, NINL, TBL1Y, GOLGA6L9, EQTN, RPL18P10, ACAT2, BMPR1A, RNASEH1P1, NR6A1,
GCSHP5, COL4A6, CIMAP1D, NRADDP, LRRC66, CDH2, MEGF10, CDON, RP11-180P8.5, AC003006.7, RP11-754I20.3, LRRC37A12P, DUSP6, HMGN1P8, RP3-340H11.2, ASB12, GTF2IP23, STK11IP, RP1-128M12.3, BORCS7-ASMT, GABRA3, RCN2, GLYATL2, TEX38, RP11-119H12.4,
PPP1R3B, TMEM232, HNRNPA3P10, RP11-760D2.10, EXTL3, RP11-556O9.4, ZNF737, FBLN1, CASP3, AC003002.6, LGALS17A, HSD17B7, TGIF2, OR13E1P, AC009977.1, RP11-162O14.1, RP11-162O14.2, SAT1, SSC4D, SNRPN, NREP, ZFP42, KRT8P48, SYNE2, RGPD5,
GUCA1A, NTAQ1, RP11-295P9.2, GTF2IP9, SALL2, HIP1, OR52T1P, DNMT3A, NECAP1P2, SPATA31F2P, RP1-179N16.3, POLR2B, DDX20, SPATA31F1, PRG2, CFAP97D1, NLN, SNX18P3, RPL12P47, LRTM3, NLGN1, RP11-18B3.3, CTC-507E2.2, SRY, RP11-110J1.2,
RP11-24M17.5, PLEKHG1, CXADR, UBE2FP1, HNRNPLL, HMGB3P14, RP11-432B6.1, RPSAP21, ALDH7A1, PGAM1P5, NOPCHAP1, CTB-95B16.1, GPR176, TCIM, KRT23, HDGFP1, SS18, USP44, HTR5A, RP11-533K11.1, AC019070.1, CALCA, CTC-338M12.13, SPATA31A5, KIFBP,
RNASEH1P2, FAM187A, ZNF730, HSPE1P27, RGPD1, CACFD1, UPK3BP1, AQR, RNF183, HSDL1, IDH1, ATP12A, SPATA31D5P, HSFY1P1, C15orf62, RP11-567O18.1, ELOA3BP, TCP11X1, CRYZP1, BMS1, RP11-313J2.1, NONO, USP28, ALKBH2, TSR1,
QRSL1P3, KLHL32, ZNF582, RAD21L1, BDP1P, FAM153B, RIMKLBP1, RP11-249L12.1, KRT18P4, PHB1P6, AC243734.1, AP000925.2, AC090958.5, RP11-527L4.9, CNN3, CMTR2, PNPT1P1, RP11-726G1.1, DHX32, SLIT2, SETP12, HNRNPA1P58, FNDC3A, IGLV5-52, RPSAP13,
PCDHB15, MFAP2, UNC80, RGPD3, CCDC138, FZD3, MSH2, BRI3BPP1, HNRNPA1, ZNF121, KATNIP, ZNF485, SPATA31A1, AGGF1P10, EFNA2, HFM1, PRSS23, NANOGP8, ZNF826P, HMSD, CRISP2, RBM5, RGS22, INTU, RSPH3,
SNRNP200, RP3-419C19.3, TBC1D3B, SDC4, BPIFA3, RP11-493E3.1, WDR20, C2orf78, KDM5B, E2F6, COG4, SDC2, GPR137C, ZNF418, L1TD1, TBC1D3F, C21orf140, PDHA1P1, ADAM17, AF111168.1, B9D2, ZNF217, PHC1, PPIP5K1, CD24,
SSUH2, CNTNAP2, GLUD1P6, DZANK1, ZNF717, PCDHA3, ZNF620, GOLGA8T, QARS, USP49, RP11-454P7.1, FSCB, CPNE1, SERPINB3, TRIM5, CALR3, RP11-1109M24.13, ELF3, ONECUT1, POLR3E, HIGD1AP16, TP53BP1, LRRC74A, LDLRAD3, SLC25A1P5

Transcription factor: ZNF648 (zinc finger protein 648)
